Disease: Congenital factor X deficiency
Species: Homo sapiens
Database: Orphanet rare diseases and associated genes
Description: A rare inherited bleeding disorder with a decreased antigen and/or activity of factor X (FX) and characterized by mild to severe bleeding symptoms.
Identifier: ORPHA:328
Parent terms: is a Congenital vitamin K-dependent coagulation factors deficiency

Associated genes (1):
- F10 (coagulation factor X): disease-causing germline mutation(s), PMID:15892863 PMID:26222694 PMID:26309706
